# neutrophil extravasation

Organism: Bos taurus
Source: Gene Ontology annotations
Aspect: biological process
Evidence codes: IBA biological aspect of ancestor; IEA electronic annotation

The migration of a neutrophil from the blood vessels into the surrounding tissue.

Genes annotated directly (3):
- JAML (junction adhesion molecule like): involved in, IEA
- PRTN3 (proteinase 3): involved in, IBA; IEA
- PECAM1 (platelet and endothelial cell adhesion molecule 1): involved in, IEA

Identifier: GO:0072672
Parent terms: is a cellular extravasation; is a neutrophil migration
